Organism: Homo sapiens
Source: Harmonizome dataset PFOCR Pathway Figure Associations 2024
Set type: pathway
Association: protein-pathway associations extracted from figures in published literature
Measurement: association by literature curation

Genes (9):
- MBOAT7 (membrane bound acylglycerophosphatidylinositol O-acyltransferase MBOAT7)
- MTTP (microsomal triglyceride transfer protein)
- APOB (apolipoprotein B)
- LPA (lipoprotein(a))
- PNPLA3 (patatin like domain 3, 1-acylglycerol-3-phosphate O-acyltransferase)
- CD36 (CD36 molecule (CD36 blood group))
- APOC3 (apolipoprotein C3)
- HSD17B13 (hydroxysteroid 17-beta dehydrogenase 13)
- TM6SF2 (transmembrane 6 superfamily member 2)

Set: PMC10953212__F1
Lipid metabolism in NAFLD (Pathway Figure Optical Character Recognition, )
Study: PMC10953212
Link: https://pfocr.wikipathways.org/figures/PMC10953212__F1.html
